GO term: dihydropyrimidine dehydrogenase (NADP+) activity
Species: Drosophila melanogaster
Database: Gene Ontology annotations
Description: Catalysis of the reaction: 5,6-dihydrouracil + NADP+ = uracil + NADPH + H+.
Identifier: GO:0017113
Synonyms: dihydropyrimidine dehydrogenase activity
Parent terms: is a oxidoreductase activity, acting on the CH-CH group of donors, NAD or NADP as acceptor
Aspect: molecular function
Evidence codes: IBA biological aspect of ancestor; IEA electronic annotation; ISS sequence or structural similarity

Genes annotated directly (1):
- su(r) (suppressor of rudimentary): enables, IEA; ISS; IBA
